Phenotype: Bronchiectasis
Species: Homo sapiens
Database: Human Phenotype Ontology gene annotations
Description: Persistent abnormal dilatation of the bronchi owing to localized and irreversible destruction and widening of the large airways.
Identifier: HP:0002110
Synonyms: Permanent enlargement of the airways of the lungs
Parent terms: is a Abnormal bronchus morphology

Genes with this phenotype in their diseases (188):
- FCGR2A: cystic fibrosis (OMIM:219700, 106/111)
- IGLL1: Autosomal non-syndromic agammaglobulinemia (ORPHA:33110, occasional)
- CXCR4: WHIM syndrome 1 (OMIM:193670); WHIM syndrome (ORPHA:51636, occasional)
- RSPH1: primary ciliary dyskinesia 24 (OMIM:615481, 9/12); Primary ciliary dyskinesia (ORPHA:244, occasional)
- POLE: facial dysmorphism-immunodeficiency-livedo-short stature syndrome (OMIM:615139, 2/14)
- BRWD1: ciliary dyskinesia, primary, 51 (OMIM:620438, 3/3); Primary ciliary dyskinesia (ORPHA:244, occasional)
- TET2: immunodeficiency 75 (OMIM:619126, 3/3)
- CFAP221: primary ciliary dyskinesia 55 (OMIM:279000); Primary ciliary dyskinesia (ORPHA:244, occasional)
- MCIDAS (multiciliate differentiation and DNA synthesis associated cell cycle protein): Primary ciliary dyskinesia (ORPHA:244, occasional); ciliary dyskinesia, primary, 42 (OMIM:618695, 9/9)
- SLC9A3: Cystic fibrosis (ORPHA:586, very frequent)
- IL6ST: hyper-IgE recurrent infection syndrome 4, autosomal recessive (OMIM:618523, 1/1); hyper-IgE recurrent infection syndrome 4A, autosomal dominant (OMIM:619752, 6/10)
- UNC119 (unc-119 lipid binding chaperone): idiopathic CD4 lymphocytopenia (OMIM:615518, 1/3)
- BLNK: Autosomal non-syndromic agammaglobulinemia (ORPHA:33110, occasional)
- RIPK1 (receptor interacting serine/threonine kinase 1): immunodeficiency 57 (OMIM:618108, 2/4)
- LRRC8A: Autosomal non-syndromic agammaglobulinemia (ORPHA:33110, occasional)
- RTEL1: Idiopathic pulmonary fibrosis (ORPHA:2032, frequent)
- PARN: Idiopathic pulmonary fibrosis (ORPHA:2032, frequent)
- STAT3: Autosomal dominant hyper-IgE syndrome due to STAT3 deficiency (ORPHA:2314, frequent)
- LRRC56: ciliary dyskinesia, primary, 39 (OMIM:618254, 1/2); Primary ciliary dyskinesia (ORPHA:244, occasional)
- SPEF2: Primary ciliary dyskinesia (ORPHA:244, occasional)
- ARL2BP: retinitis pigmentosa with or without situs inversus (OMIM:615434, 1/4)
- CLCA4 (chloride channel accessory 4): Cystic fibrosis (ORPHA:586, very frequent)
- IGKC: Recurrent infections associated with rare immunoglobulin isotypes deficiency (ORPHA:183675, occasional)
- NEK10: ciliary dyskinesia, primary, 44 (OMIM:618781, 9/9); Primary ciliary dyskinesia (ORPHA:244, occasional)
- IRF4 (interferon regulatory factor 4): immunodeficiency 131 (OMIM:621097, 1/6)
- MAGT1: X-linked immunodeficiency with magnesium defect, Epstein-Barr virus infection and neoplasia (OMIM:300853, 1/2)
- FOXN1: Nezelof syndrome (OMIM:242700)
- ABCA3: Idiopathic pulmonary fibrosis (ORPHA:2032, frequent)
- CFAP300 (cilia and flagella associated protein 300): ciliary dyskinesia, primary, 38 (OMIM:618063); Primary ciliary dyskinesia (ORPHA:244, occasional)
- SFTPA1: Idiopathic pulmonary fibrosis (ORPHA:2032, frequent)
- RSPH9: primary ciliary dyskinesia 12 (OMIM:612650, 19/22); Primary ciliary dyskinesia (ORPHA:244, occasional)
- ODAD3: Primary ciliary dyskinesia (ORPHA:244, occasional); primary ciliary dyskinesia 30 (OMIM:616037, 2/3)
- CCDC39: primary ciliary dyskinesia 14 (OMIM:613807, 9/10); Primary ciliary dyskinesia (ORPHA:244, occasional)
- DNAAF19: primary ciliary dyskinesia 17 (OMIM:614679); Primary ciliary dyskinesia (ORPHA:244, occasional)
- NME8: Primary ciliary dyskinesia (ORPHA:244, occasional)
- DNAH7: Primary ciliary dyskinesia (ORPHA:244, occasional)
- CFAP74: ciliary dyskinesia, primary, 49, without situs inversus (OMIM:620197, 12/12); Primary ciliary dyskinesia (ORPHA:244, occasional)
- DIAPH1: Progressive microcephaly-seizures-cortical blindness-developmental delay syndrome (ORPHA:477814, occasional); progressive microcephaly-seizures-cortical blindness-developmental delay syndrome (OMIM:616632, 1/4)
- DNAAF6: ciliary dyskinesia, primary, 36, X-linked (OMIM:300991, 2/2); Primary ciliary dyskinesia (ORPHA:244, occasional)
- IRF9: immunodeficiency 65, susceptibility to viral infections (OMIM:618648)
- PTCRA: immunodeficiency 126, susceptibility to (OMIM:620931, 2/2)
- DNAAF1: primary ciliary dyskinesia 13 (OMIM:613193, 5/5); Primary ciliary dyskinesia (ORPHA:244, occasional)
- DNAAF11: Primary ciliary dyskinesia (ORPHA:244, occasional); primary ciliary dyskinesia 19 (OMIM:614935, 4/6)
- RFX5: MHC class II deficiency 3 (OMIM:620816, 1/3)
- STN1: Idiopathic pulmonary fibrosis (ORPHA:2032, frequent)
- MUC5B: Idiopathic pulmonary fibrosis (ORPHA:2032, frequent)
- STX1A: Cystic fibrosis (ORPHA:586, very frequent)
- DNAAF4: primary ciliary dyskinesia 25 (OMIM:615482, 5/12); Primary ciliary dyskinesia (ORPHA:244, occasional)
- TNFRSF13C: immunodeficiency, common variable, 2 (OMIM:240500)
- ATP11A: Idiopathic pulmonary fibrosis (ORPHA:2032, frequent)
- MIF: Cystic fibrosis (ORPHA:586, very frequent)
- BTK: Bruton-type agammaglobulinemia (OMIM:300755, 11/19)
- NME5: ciliary dyskinesia, primary, 48, without situs inversus (OMIM:620032, 1/1); Primary ciliary dyskinesia (ORPHA:244, occasional)
- POLA1: X-linked reticulate pigmentary disorder (OMIM:301220, 13/14)
- B2M (beta-2-microglobulin): hypoproteinemia, hypercatabolic (OMIM:241600, 2/2)
- IGHG2: Recurrent infections associated with rare immunoglobulin isotypes deficiency (ORPHA:183675, occasional)
- CARMIL2: severe combined immunodeficiency due to CARMIL2 deficiency (OMIM:618131, 6/13)
- FBLN5: Autosomal dominant cutis laxa (ORPHA:90348, occasional)
- CLXN: Primary ciliary dyskinesia (ORPHA:244, occasional)
- ICOS: immunodeficiency, common variable, 2 (OMIM:240500); immunodeficiency, common variable, 1 (OMIM:607594)
- POLD3: immunodeficiency 122 (OMIM:620869, 1/2)
- CCNO: primary ciliary dyskinesia 29 (OMIM:615872, 15/15); Primary ciliary dyskinesia (ORPHA:244, occasional)
- HLA-DRB1 (major histocompatibility complex, class II, DR beta 1): Sarcoidosis (ORPHA:797, occasional); sarcoidosis (OMIM:181000, occasional)
- CFTR: bronchiectasis with or without elevated sweat chloride 1 (OMIM:211400); cystic fibrosis (OMIM:219700, 106/111); Idiopathic bronchiectasis (ORPHA:60033, obligate); 1 more
- TTC12: ciliary dyskinesia, primary, 45 (OMIM:618801, 2/4); Primary ciliary dyskinesia (ORPHA:244, occasional)
- NFKB1: immunodeficiency, common variable, 12 (OMIM:616576, 2/20)
- SLC26A9: Cystic fibrosis (ORPHA:586, very frequent)
- SERPINA1: alpha 1-antitrypsin deficiency (OMIM:613490, 1/1); Alpha-1-antitrypsin deficiency (ORPHA:60, very frequent); Cystic fibrosis (ORPHA:586, very frequent)
- TERT: Idiopathic pulmonary fibrosis (ORPHA:2032, frequent)
- RSPH3: primary ciliary dyskinesia 32 (OMIM:616481, 5/5); Primary ciliary dyskinesia (ORPHA:244, occasional)
- SLC34A2: Pulmonary alveolar microlithiasis (ORPHA:60025, occasional)
- FAM13A: Idiopathic pulmonary fibrosis (ORPHA:2032, frequent)
- FOXJ1: Primary ciliary dyskinesia (ORPHA:244, occasional); ciliary dyskinesia, primary, 43 (OMIM:618699, 6/6)
- TRAF3: immunodeficiency 132B (OMIM:621096, 7/10)
- RAC2 (Rac family small GTPase 2): immunodeficiency 73b with defective neutrophil chemotaxis and lymphopenia (OMIM:618986, 1/3)
- SPI1: Autosomal non-syndromic agammaglobulinemia (ORPHA:33110, occasional)
- TNFRSF9: immunodeficiency 109 with lymphoproliferation (OMIM:620282, 1/2)
- CFAP298: Primary ciliary dyskinesia (ORPHA:244, occasional); primary ciliary dyskinesia 26 (OMIM:615500, 2/4)
- PIK3R1: Activated PI3K-delta syndrome 2 (ORPHA:693681, frequent); immunodeficiency 36 with lymphoproliferation (OMIM:616005, very rare); Autosomal non-syndromic agammaglobulinemia (ORPHA:33110, occasional)
- DOCK8: combined immunodeficiency due to DOCK8 deficiency (OMIM:243700, 57/135)
- GAS2L2: ciliary dyskinesia, primary, 41 (OMIM:618449); Primary ciliary dyskinesia (ORPHA:244, occasional)
- ALDH18A1: Autosomal dominant cutis laxa (ORPHA:90348, occasional)
- PIK3CD: immunodeficiency 14 (OMIM:615513, 12/16); Activated PI3K-delta syndrome 1 (ORPHA:693661, frequent); Autosomal non-syndromic agammaglobulinemia (ORPHA:33110, occasional)
- SFTPA2: Idiopathic pulmonary fibrosis (ORPHA:2032, frequent)
- IL21R: cryptosporidiosis-chronic cholangitis-liver disease syndrome (OMIM:615207, 2/5)
- CD79A: Autosomal non-syndromic agammaglobulinemia (ORPHA:33110, occasional)
- ODAD1: Primary ciliary dyskinesia (ORPHA:244, occasional); primary ciliary dyskinesia 20 (OMIM:615067, 6/6)
- DRC2: Primary ciliary dyskinesia (ORPHA:244, occasional); primary ciliary dyskinesia 27 (OMIM:615504, 4/4)
- ZMYND10: primary ciliary dyskinesia 22 (OMIM:615444, 20/31); Primary ciliary dyskinesia (ORPHA:244, occasional)
- ELN: cutis laxa, autosomal dominant 1 (OMIM:123700, 2/3); Autosomal dominant cutis laxa (ORPHA:90348, occasional)
- TCF3: Autosomal non-syndromic agammaglobulinemia (ORPHA:33110, occasional)
- C1QB: C1q Deficiency 2 (OMIM:620321, 1/3)
- DNAH5: primary ciliary dyskinesia 3 (OMIM:608644, 5/6); Primary ciliary dyskinesia (ORPHA:244, occasional)
- EDNRA: Cystic fibrosis (ORPHA:586, very frequent)
- SLC11A1: Cystic fibrosis (ORPHA:586, very frequent)
- STX3: diarrhea 12, with microvillus atrophy (OMIM:619445, 1/1); retinal dystrophy and microvillus inclusion disease (OMIM:619446, 1/10)
- IGHM: autosomal recessive agammaglobulinemia 1 (OMIM:601495, 3/19); Autosomal non-syndromic agammaglobulinemia (ORPHA:33110, occasional)
- DNAAF5: Primary ciliary dyskinesia (ORPHA:244, occasional)
- CCDC40: primary ciliary dyskinesia 15 (OMIM:613808, 17/33); Primary ciliary dyskinesia (ORPHA:244, occasional)
- DNAI1: primary ciliary dyskinesia 1 (OMIM:244400); Primary ciliary dyskinesia (ORPHA:244, occasional)
- ODAD4: primary ciliary dyskinesia 35 (OMIM:617092, 3/3); Primary ciliary dyskinesia (ORPHA:244, occasional)
- DNAI2: primary ciliary dyskinesia 9 (OMIM:612444, 11/12); Primary ciliary dyskinesia (ORPHA:244, occasional)
- SLC6A14: Cystic fibrosis (ORPHA:586, very frequent)
- WDR1: periodic fever, immunodeficiency, and thrombocytopenia syndrome (OMIM:150550, 3/6)
- IKZF2: ICHAD syndrome (OMIM:621234, 1/1); immunodysregulation with variable immunodeficiency and autoimmunity (OMIM:621233, 1/1)
- SPAG1: Primary ciliary dyskinesia (ORPHA:244, occasional); primary ciliary dyskinesia 28 (OMIM:615505, 6/12)
- IRF8: immunodeficiency 32B (OMIM:226990)
- CFAP54: primary ciliary dyskinesia 54 (OMIM:621125, 2/2)
- SLF2: Atelis syndrome 1 (OMIM:620184, 1/7)
- TAP2: MHC CLASS I DEFICIENCY 2 (OMIM:620813, 1/1)
- SCNN1B: bronchiectasis with or without elevated sweat chloride 1 (OMIM:211400); Idiopathic bronchiectasis (ORPHA:60033, obligate)
- RNU6ATAC: Mendez-Johnson immunoneurologic syndrome (OMIM:621585, 2/2)
- GCLC: Cystic fibrosis (ORPHA:586, very frequent)
- AGR2: respiratory infections, recurrent, and failure to thrive with or without diarrhea (OMIM:620233, 4/13)
- ZNF341: hyper-IgE recurrent infection syndrome 3, autosomal recessive (OMIM:618282)
- RSPH4A: primary ciliary dyskinesia 11 (OMIM:612649, 9/12); Primary ciliary dyskinesia (ORPHA:244, occasional)
- CARD11: immunodeficiency 11b with atopic dermatitis (OMIM:617638, 1/8)
- DRC4: primary ciliary dyskinesia 33 (OMIM:616726); Primary ciliary dyskinesia (ORPHA:244, occasional)
- DNAL1: Primary ciliary dyskinesia (ORPHA:244, occasional); primary ciliary dyskinesia 16 (OMIM:614017, 2/3)
- DNAAF2: Primary ciliary dyskinesia (ORPHA:244, occasional)
- CD19: immunodeficiency, common variable, 2 (OMIM:240500)
- NDUFA6: mitochondrial complex I deficiency, nuclear type 33 (OMIM:618253, 1/4)
- SFTPC: surfactant metabolism dysfunction, pulmonary, 2 (OMIM:610913); Idiopathic pulmonary fibrosis (ORPHA:2032, frequent)
- TAP1: MHC class I deficiency 1 (OMIM:604571)
- TGFB1: cystic fibrosis (OMIM:219700, 106/111); Cystic fibrosis (ORPHA:586, very frequent)
- SYK: immunodeficiency 82 with systemic inflammation (OMIM:619381, 1/6)
- KCNN4: Cystic fibrosis (ORPHA:586, very frequent)
- ATM: ataxia telangiectasia (OMIM:208900)
- SLC29A3: H syndrome (ORPHA:168569, occasional)
- PGM3: PGM3-CDG (ORPHA:443811, occasional); immunodeficiency 23 (OMIM:615816, 11/17)
- DCLRE1C: T-B-NK+ severe combined immunodeficiency due to DCLRE1C deficiency (ORPHA:275, frequent)
- BTNL2: sarcoidosis, susceptibility to, 2 (OMIM:612387, occasional); Sarcoidosis (ORPHA:797, occasional)
- SCNN1G: bronchiectasis 3 (OMIM:613071); Idiopathic bronchiectasis (ORPHA:60033, obligate)
- MALT1: combined immunodeficiency due to MALT1 deficiency (OMIM:615468, 3/3)
- BLM: Bloom syndrome (OMIM:210900)
- DNAAF3: Primary ciliary dyskinesia (ORPHA:244, occasional); primary ciliary dyskinesia 2 (OMIM:606763)
- CEACAM6: Cystic fibrosis (ORPHA:586, very frequent)
- HFE: Cystic fibrosis (ORPHA:586, very frequent)
- ARHGEF1: immunodeficiency 62 (OMIM:618459, 2/2)
- RASGRP1: immunodeficiency 64 (OMIM:618534, 1/1)
- STK4: combined immunodeficiency due to STK4 deficiency (OMIM:614868, 3/4)
- SASH3: immunodeficiency 102 (OMIM:301082, 1/5)
- DPP9: Idiopathic pulmonary fibrosis (ORPHA:2032, frequent)
- EMILIN1: neuronopathy, distal hereditary motor, autosomal dominant 10 (OMIM:620080, 1/3)
- NFKB2: Deficiency in anterior pituitary function-variable immunodeficiency syndrome (ORPHA:293978, frequent)
- TPP2: immunodeficiency 78 with autoimmunity and developmental delay (OMIM:619220, 3/6)
- CD8A: susceptibility to respiratory infections associated with CD8alpha chain mutation (OMIM:608957)
- DNAH1: ciliary dyskinesia, primary, 37 (OMIM:617577, 1/1); Primary ciliary dyskinesia (ORPHA:244, occasional)
- IKBKG: ectodermal dysplasia and immunodeficiency 1 (OMIM:300291, 2/2)
- RIN2: RIN2 syndrome (OMIM:613075, occasional)
- LAT: severe combined immunodeficiency due to LAT deficiency (OMIM:617514, 2/3)
- RPGR: Primary ciliary dyskinesia (ORPHA:244, occasional)
- ITPR3: immunodeficiency 133 (OMIM:621254, 2/2)
- DNAH9: Primary ciliary dyskinesia (ORPHA:244, occasional)
- HYDIN: primary ciliary dyskinesia 5 (OMIM:608647, 9/9); Primary ciliary dyskinesia (ORPHA:244, occasional)
- DRC1: primary ciliary dyskinesia 21 (OMIM:615294, 1/4); Primary ciliary dyskinesia (ORPHA:244, occasional)
- FNIP1: immunodeficiency 93 and hypertrophic cardiomyopathy (OMIM:619705, 1/3)
- CR2: immunodeficiency, common variable, 2 (OMIM:240500)
- TERC (telomerase RNA component): Idiopathic pulmonary fibrosis (ORPHA:2032, frequent)
- LRBA: combined immunodeficiency due to LRBA deficiency (OMIM:614700, 3/5)
- ODAD2: primary ciliary dyskinesia 23 (OMIM:615451, 7/12); Primary ciliary dyskinesia (ORPHA:244, occasional)
- HMOX1: Cystic fibrosis (ORPHA:586, very frequent)
- SCNN1A: Idiopathic bronchiectasis (ORPHA:60033, obligate); bronchiectasis with or without elevated sweat chloride 2 (OMIM:613021)
- STK36: ciliary dyskinesia, primary, 46 (OMIM:619436, 1/1); Primary ciliary dyskinesia (ORPHA:244, occasional)
- STAT1: autoimmune enteropathy and endocrinopathy - susceptibility to chronic infections syndrome (OMIM:614162, 1/5); STAT1-related autoimmune enteropathy and endocrinopathy-susceptibility to chronic infections syndrome (ORPHA:391487, frequent)
- SLC41A1: nephronophthisis-like nephropathy 2 (OMIM:619468, 1/2)
- NBN: Nijmegen breakage syndrome (OMIM:251260, 2/11)
- GSTM3: Cystic fibrosis (ORPHA:586, very frequent)
- DAW1: Primary ciliary dyskinesia (ORPHA:244, occasional)
- DNAH11: primary ciliary dyskinesia 7 (OMIM:611884, 3/3); Primary ciliary dyskinesia (ORPHA:244, occasional)
- DNMT3B: immunodeficiency-centromeric instability-facial anomalies syndrome 1 (OMIM:242860)
- PLD4: Systemic Lupus Erythematosus 18 (OMIM:621369, 1/1)
- OFD1: Primary ciliary dyskinesia (ORPHA:244, occasional)
- PI4KA: Gastrointestinal Defects and Immunodeficiency Syndrome 2 (OMIM:619708, 1/14)
- NCKAP1L: immunodeficiency 72 with autoinflammation (OMIM:618982, 4/5)
- CD79B: Autosomal non-syndromic agammaglobulinemia (ORPHA:33110, occasional)
- WFDC2 (WAP four-disulfide core domain 2): bronchiectasis and nasal polyposis (OMIM:620984, 9/10)
- DSP (desmoplakin): Idiopathic pulmonary fibrosis (ORPHA:2032, frequent)
- TP73: ciliary dyskinesia, primary, 47, and lissencephaly (OMIM:619466)
- DCTN4: Cystic fibrosis (ORPHA:586, very frequent)
- TNFRSF13B: immunodeficiency, common variable, 2 (OMIM:240500)
- MPEG1 (macrophage expressed 1): immunodeficiency 77 (OMIM:619223, 4/4)
- DNAJB13: primary ciliary dyskinesia 34 (OMIM:617091, 3/3); Primary ciliary dyskinesia (ORPHA:244, occasional)
- CARD10: immunodeficiency 89 and autoimmunity (OMIM:619632, 1/2)
- POLD1: immunodeficiency 120 (OMIM:620836, 1/1)
- BACH2: immunodeficiency 60 (OMIM:618394, 2/3)
- CTLA4: Autoimmune lymphoproliferative syndrome due to CTLA4 haploinsuffiency (ORPHA:436159, occasional); autoimmune lymphoproliferative syndrome due to CTLA4 haploinsufficiency (OMIM:616100, 20/124)
- CEACAM3: Cystic fibrosis (ORPHA:586, very frequent)

Genes in whose patients this phenotype was looked for and not seen (1):
- FLT3LG (fms related receptor tyrosine kinase 3 ligand): immunodeficiency 125 (OMIM:620926, 0/2)
